Anisodus acutangulus: curated Gene Ontology annotations
Source: UniProt-GOA
Evidence codes: IDA direct assay; ISS sequence or structural similarity

response to jasmonic acid (biological process, GO:0009753)
- PMT1 (Putrescine N-methyltransferase 1): involved in, IDA PMID:19055544
- PMT2 (Putrescine N-methyltransferase 2): involved in, IDA PMID:19055544

tropane alkaloid biosynthetic process (biological process, GO:0009710)
- PMT1: involved in, ISS
- PMT2: involved in, ISS
- OGAS (3-oxoglutarate synthase): involved in, IDA PMID:31492848; involved in, IDA PMID:36008484

identical protein binding (molecular function, GO:0042802)
- OGAS: enables, ISS

oxidoreductase activity, acting on the aldehyde or oxo group of donors, iron-sulfur protein as acceptor (molecular function, GO:0016625)
- OGAS: enables, IDA PMID:31492848; enables, IDA PMID:36008484

protein homodimerization activity (molecular function, GO:0042803)
- OGAS: enables, ISS

putrescine N-methyltransferase activity (molecular function, GO:0030750)
- PMT1: enables, ISS
- PMT2: enables, ISS
